GO term: response to ischemia
Species: Homo sapiens
Database: Gene Ontology annotations
Description: Any process that results in a change in state or activity of an organism (in terms of movement, secretion, enzyme production, gene expression, etc.) as a result of a inadequate blood supply.
Identifier: GO:0002931
Parent terms: is a response to stress
Aspect: biological process
Evidence codes: IDA direct assay; IEA electronic annotation; IMP mutant phenotype; ISS sequence or structural similarity; NAS non-traceable author statement

Genes annotated directly (16):
- ABRAXAS2 (abraxas 2, BRISC complex subunit): involved in, IMP PMID:21195082
- ATP5IF1 (ATP synthase inhibitory factor subunit 1): involved in, IDA PMID:35926043
- CSF1 (colony stimulating factor 1): involved in, IDA (occurs in cerebral cortex) PMID:8922060
- CSF1R (colony stimulating factor 1 receptor): involved in, IEA; ISS (occurs in cerebral cortex) PMID:8922060
- CX3CL1 (C-X3-C motif chemokine ligand 1): involved in, ISS (occurs in cerebral cortex neuron)
- CX3CR1 (C-X3-C motif chemokine receptor 1): involved in, ISS (occurs in microglial cell)
- GPR35 (G protein-coupled receptor 35): involved in, IDA (part of adenylate cyclase-inhibiting G protein-coupled receptor signaling pathway) PMID:35926043
- MEF2C (myocyte enhancer factor 2C): involved in, ISS (occurs in CA1 field of hippocampus)
- MIR195 (microRNA 195): involved in, ISS (occurs in brain; occurs in microglial cell) PMID:30497184
- P2RX2 (purinergic receptor P2X 2): involved in, ISS (occurs in CA1 field of hippocampus; occurs in CA2 field of hippocampus)
- P2RX4 (purinergic receptor P2X 4): involved in, ISS (occurs in CA1 field of hippocampus; occurs in CA2 field of hippocampus)
- P2RX7 (purinergic receptor P2X 7): involved in, NAS (occurs in hippocampal formation) PMID:12849743
- PIK3CB (phosphatidylinositol-4,5-bisphosphate 3-kinase catalytic subunit beta): involved in, IEA; ISS (occurs in cardiac muscle cell) PMID:30496354
- ROCK2 (Rho associated coiled-coil containing protein kinase 2): involved in, ISS (occurs in brain microvascular endothelial cell; occurs in cerebral cortex; occurs in aortic endothelial cell)
- SLC8A2 (solute carrier family 8 member A2): acts upstream of or within, ISS (occurs in CA1 field of hippocampus; occurs in hippocampal neuron)
- STUB1 (STIP1 homology and U-box containing protein 1): involved in, ISS (occurs in cerebral cortex neuron); IEA

Genes annotated directly: involved in, IEA (22):
- AIFM1 (apoptosis inducing factor mitochondria associated 1)
- CASP9 (caspase 9)
- CASR (calcium sensing receptor)
- CAV3 (caveolin 3)
- EEF2 (eukaryotic translation elongation factor 2)
- EEF2K (eukaryotic elongation factor 2 kinase)
- GPR31 (G protein-coupled receptor 31)
- ITGAM (integrin subunit alpha M)
- MAP2K3 (mitogen-activated protein kinase kinase 3)
- MYB (MYB proto-oncogene, transcription factor)
- NDNF (neuron derived neurotrophic factor)
- NFE2L2 (NFE2 like bZIP transcription factor 2)
- NOL3 (nucleolar protein 3)
- NPPC (natriuretic peptide C)
- PINK1 (PTEN induced kinase 1)
- PRNP (prion protein (Kanno blood group))
- RNLS (renalase, FAD dependent amine oxidase)
- SLC26A5 (solute carrier family 26 member 5)
- SOS1 (SOS Ras/Rac guanine nucleotide exchange factor 1)
- SQSTM1 (sequestosome 1)
- STAT3 (signal transducer and activator of transcription 3)
- TREM2 (triggering receptor expressed on myeloid cells 2)

Genes annotated directly: involved in, ISS (7):
CPEB4, PER2, REST, HYOU1, CIB1, CAMK2A, GPR151

Genes annotated directly: involved in, ISS; IEA (5):
- EGR1 (early growth response 1)
- MLYCD (malonyl-CoA decarboxylase)
- POPDC1 (popeye domain cAMP effector 1)
- PPIF (peptidylprolyl isomerase F)
- TIGAR (TP53 induced glycolysis regulatory phosphatase)
